Disease: alopecia universalis
Species: Mus musculus
Database: Rat Genome Database disease ontology annotations
Description: An alopecia characterized by the complete loss of hair on the scalp and body.
Identifier: DOID:0050634
Synonyms: alopecia universalis congenita; ALUNC; generalized atrichia
Parent terms: is a autosomal recessive disease; is a alopecia
Evidence codes: IAGP association of genotype and phenotype; ISO sequence orthology

Genes annotated directly (3):
- Gm25541 (predicted gene, 25541): ISO from ClinVar PMID:25741868
- Hr (Hr, lysine demethylase and nuclear receptor corepressor): IAGP from MouseDO; ISO from CTD; ISO from OMIM; 1 more
- Il4 (interleukin 4): ISO PMID:20671941
